Disease: autosomal dominant nonsyndromic deafness 70
Species: Xenopus laevis
Database: Alliance of Genome Resources disease annotations
Description: An autosomal dominant nonsyndromic deafness that has material basis in mutation in the MCM2 gene on chromosome 3q21.
Identifier: DOID:0110592
Synonyms: autosomal dominant deafness 70; AUTOSOMAL DOMINANT NONSYNDROMIC HEARING LOSS 70; DEAFNESS, AUTOSOMAL DOMINANT 70; DFNA70; MCM2-related condition
Parent terms: is a autosomal dominant nonsyndromic deafness
Evidence codes: IEA electronic annotation

Associated genes (2):
- mcm2.S (minichromosome maintenance complex component 2 S homeolog): implicated via orthology, IEA based on MCM2 (Hsa)
- mcm2.L (minichromosome maintenance complex component 2 L homeolog): implicated via orthology, IEA based on MCM2 (Hsa)
